Organism: Homo sapiens
Source: Harmonizome
curated annotations of genes with molecular functions

LIAS (lipoate synthase activity; Catalysis of the reaction: protein N6-(octanoyl)lysine + 2 sulfur + 2 S-adenosyl-L-methionine = protein N6-(lipoyl)lysine + 2 L-methionine + 2 5'-deoxyadenosyl. (Gene Ontology, GO_0016992))
ADRA1A, ADRA1B, ADRA1D (alpha1-adrenergic receptor activity; Combining with epinephrine or norepinephrine to initiate a change in cell activity via activation of a G protein, with pharmacological characteristics of alpha1-adrenergic receptors; the activity involves transmitting the signal to the Gq alpha subunit of a heterotrimeric G protein. (Gene Ontology, GO_0004937))
GLRA1, GLRA2, GLRA3, GLRB (extracellularly glycine-gated chloride channel activity)
PIGG, PIGN, PIGO (mannose-ethanolamine phosphotransferase activity; Catalysis of the transfer of ethanolamine phosphate to a mannose residue in the GPI lipid precursor. (Gene Ontology, GO_0051377))
EARS2, EPRS1 (glutamate-tRNA ligase activity; Catalysis of the reaction: ATP + L-glutamate + tRNA(Glu) = AMP + diphosphate + L-glutamyl-tRNA(Glu). (Gene Ontology, GO_0004818))
CISD1, GOLT1A (L-cysteine transaminase activity)
VKORC1 (vitamin-K-epoxide reductase (warfarin-insensitive) activity)
TAS1R2, TAS1R3 (sweet taste receptor activity; Combining with soluble sweet compounds to initiate a change in cell activity. These receptors are responsible for the sense of sweet taste. (Gene Ontology, GO_0033041))
FARS2, FARSA, FARSB, LRRC47 (phenylalanine-tRNA ligase activity; Catalysis of the reaction: ATP + L-phenylalanine + tRNA(Phe) = AMP + diphosphate + L-phenylalanyl-tRNA(Phe). (Gene Ontology, GO_0004826))
TMEM86B (intramolecular aminotransferase activity)
ALG12 (alpha-1,6-mannosyltransferase activity; Catalysis of the transfer of a mannose residue to an oligosaccharide, forming an alpha-(1->6) linkage. (Gene Ontology, GO_0000009))
CCR1, CCR5 (chemokine (C-C motif) ligand 5 binding; Interacting selectively and non-covalently with chemokine (C-C motif) ligand 5. (Gene Ontology, GO_0071791))
DDO (D-aspartate oxidase activity; Catalysis of the reaction: D-aspartate + H2O + O2 = oxaloacetate + NH3 + hydrogen peroxide. (Gene Ontology, GO_0008445))
NARS1, NARS2 (asparagine-tRNA ligase activity; Catalysis of the reaction: L-asparagine + ATP + tRNA(Asn) = AMP + Asn-tRNA(Asn) + diphosphate + 2 H(+). (Gene Ontology, GO_0004816))
DCK, UCK1, UCK2 (cytidine kinase activity)
NAPRT (nicotinate phosphoribosyltransferase activity; Catalysis of the reaction: diphosphate + nicotinate D-ribonucleotide = 5-phospho-alpha-D-ribose 1-diphosphate + H(+) + nicotinate. (Gene Ontology, GO_0004516))
DHFR, DHFR2 (dihydrofolate reductase activity; Catalysis of the reaction: 5,6,7,8-tetrahydrofolate + NADP+ = 7,8-dihydrofolate + NADPH + H+. (Gene Ontology, GO_0004146))
ZDHHC6 (protein-cysteine S-stearoyltransferase activity)
DCTPP1 (dCTP diphosphatase activity; Catalysis of the reaction: dCTP + H2O = dCMP + diphosphate. (Gene Ontology, GO_0047840))
MECR (enoyl-[acyl-carrier-protein] reductase (NADPH) activity)
GANAB (glucan 1,3-alpha-glucosidase activity; Catalysis of the hydrolysis of terminal (1->3)-alpha-D-glucosidic links in 1,3-alpha-D-glucans. (Gene Ontology, GO_0033919))
DCK (deoxyadenosine kinase activity)
CR1 (complement component C3b receptor activity; Combining with the C3b product of the complement cascade and transmitting the signal from one side of the membrane to the other to initiate a change in cell activity. (Gene Ontology, GO_0004877))
PAH (phenylalanine 4-monooxygenase activity; Catalysis of the reaction: L-phenylalanine + tetrahydrobiopterin + O2 = L-tyrosine + 4-alpha-hydroxytetrahydrobiopterin. (Gene Ontology, GO_0004505))
OTC (ornithine carbamoyltransferase activity; Catalysis of the reaction: carbamoyl phosphate + L-ornithine = phosphate + L-citrulline. (Gene Ontology, GO_0004585))
GRK2, RALA (Edg-2 lysophosphatidic acid receptor binding; Interacting selectively and non-covalently with an Edg-2 lysophosphatidic acid receptor. (Gene Ontology, GO_0031755))
CYB5B, CYB5R3, LOC102724560, MTARC1 (nitrite reductase (NO-forming) activity)
SH3D19, SREBF2 (C-8 sterol isomerase activity; Catalysis of the reaction which results in unsaturation at C-7 in the B ring of sterols. (Gene Ontology, GO_0000247))
PHKA1, PHKA2, PHKG1, PHKG2 (phosphorylase kinase activity; Catalysis of the reaction: 4 ATP + 2 phosphorylase b = 4 ADP + phosphorylase a. (Gene Ontology, GO_0004689))
GRIA1, GRIA2, GRIA3, GRIA4, GRID1, GRID2 (AMPA glutamate receptor activity)

Collection: GO Molecular Function Annotations 2025
